NAD+ synthase (glutamine-hydrolyzing) activity (GO:0003952)
Homo sapiens, miEAA, GO Annotations indirect mature

microRNAs (13):
hsa-miR-5004-3p, hsa-miR-33b-5p, hsa-miR-2682-3p, hsa-miR-33a-5p, hsa-miR-7856-5p, hsa-miR-6877-3p, hsa-miR-6819-3p, hsa-miR-6512-3p, hsa-miR-6720-5p, hsa-miR-6849-3p, hsa-miR-4503, hsa-miR-6781-3p, hsa-miR-4320
